Organism: Rattus norvegicus
Source: Gene Ontology annotations
Aspect: biological process
Evidence codes: IMP mutant phenotype; ISO sequence orthology

Genes annotated directly (5):
- Bin1 (bridging integrator 1): involved in, ISO
- Fbxo11 (F-box protein 11): involved in, IMP PMID:32988261
- Rem1 (RRAD and GEM like GTPase 1): acts upstream of or within, ISO
- Sestd1 (SEC14 and spectrin domain containing 1): involved in, ISO
- Ubr3 (ubiquitin protein ligase E3 component n-recognin 3): involved in, IMP PMID:32988261

GO term: negative regulation of calcium ion transmembrane transport via high voltage-gated calcium channel
Any process that stops, prevents or reduces the frequency, rate or extent of calcium ion transmembrane transport via high voltage-gated calcium channel.
Identifier: GO:1904878
Synonyms: down regulation of generation of L-type calcium current; down-regulation of generation of L-type calcium current; downregulation of generation of L-type calcium current
Parent terms: is a regulation of calcium ion transmembrane transport via high voltage-gated calcium channel; is a negative regulation of calcium ion transmembrane transport
Regulates: negatively regulates calcium ion transmembrane transport via high voltage-gated calcium channel
